# ventral wall of dorsal aorta

Organism: Danio rerio
Source: FishEnrichr library Phenotype GeneRIF Predicted zscore
Set type: genes predicted for the term from their co-expression with genes already linked to it

Genes (49):
ajuba, ak2, aqp1a.1, arf1, aspm, blvrb, cdk2, cnn2, ctnna1, ddx39ab, dvl2, ehd1b, esco2, fam53b, fbl, gpc4, gspt1l, heatr1, id1, ifi30a, lfng, mmp14b, msna, naca, ncaph,
nme2b.1, nucleolin, nusap1, panx1a, pard6gb, pes1, prim1, pwp2h, rab11a, rbmx, rpl22l1, rpl3, s1pr1, sec13, selenoh, slc2a10, snu13b, snx5, ssrp1a, tp53, ttk, wls, yap1, ybx1
